Organism: Mus musculus
Source: miEAA, Cellular miRNAome Highly expressed mature

microRNAs (12):
mmu-let-7c-5p, mmu-let-7f-5p, mmu-miR-100-5p, mmu-miR-10a-5p, mmu-miR-127-3p, mmu-miR-143-3p, mmu-miR-21a-5p, mmu-miR-22-3p, mmu-miR-222-3p, mmu-miR-26a-5p, mmu-miR-92a-3p, mmu-miR-99b-5p

microRNA set: Highly expressed in Smooth muscle cell colon
